Organism: Caenorhabditis elegans
Source: WormEnrichr library GO Biological Process AutoRIF Predicted zscore
Set type: genes predicted for the term from their co-expression with genes already linked to it

Genes (200):
C01F1.6, gfat-2, sqv-5, imph-1, D1044.6, perm-1, puf-8, ZK973.1, K11H3.8, lip-1, K04C1.5, K09D9.12, acly-2, lotr-1, T21B10.3, gfat-1, ubxn-3, Y41D4B.4, clh-5, scav-2, F31F6.2, Y48G1BL.5, dgk-4, ubxn-6, F41H10.3,
hsp-1, Y102A5C.5, Y54G11A.1, acs-4, vha-7, C27F2.7, cpg-2, rme-2, nte-1, wago-4, puf-3, prg-2, memi-3, C27D9.1, luc-7L3, hrde-1, Y56A3A.16, C17H12.2, T24D1.3, ima-1, egg-2, egg-3, sart-3, T07C4.3, dgtr-1,
larp-5, puf-10, dpf-5, efa-6, ntl-2.2, acl-8, ints-2, R119.1, rmh-1, F45F2.10, T04A8.7, nprt-1, F54E12.2, hpo-40, mre-11, slmp-1, nos-1, lin-41, kca-1, dna-2, dro-1, mlst-8, ptc-1, cpg-1, gldi-2,
ZK637.6, ife-3, rabx-5, pup-2, acs-13, puf-11, cdc-48.1, Y53C12A.11, slfl-5, psme-4, mrp-4, pod-1, F26G1.1, K05C4.4, npp-14, Y59A8B.21, cey-2, egg-1, wago-1, vit-2, rev-3, chs-1, T09F3.2, mut-7, par-3,
K12D12.5, sqv-1, ced-3, F31F6.1, ima-2, kars-1, inpp-4B, bath-40, xnd-1, csr-1, cpb-3, cyp-31A2, F25G6.9, hpo-27, Y65A5A.2, rde-1, ikke-1, ppm-1.A, pitr-1, tbcd-1, elli-1, par-4, T23H2.3, gla-3, gld-4,
F56C9.10, dagl-2, dab-1, sep-1, tcc-1, tars-1, T19B4.5, mars-1, puf-5, R10H10.7, pygl-1, C14B1.7, clk-2, chc-1, ZK688.5, wdr-5.3, memi-1, cept-2, npp-12, mip-2, mex-1, F56C9.6, sel-5, M106.2, F43D2.2,
npp-7, glp-1, rrf-3, W04A8.6, cbd-1, usp-4, sumv-1, rpn-2, gldi-5, rskn-1, Y57A10A.31, npp-9, K11H3.4, daz-1, marc-6, pipp-4P, egg-6, farl-11, hum-1, C10G11.6, duo-1, ocrl-1, nhl-2, lin-36, ztf-20,
hsp-90, cul-3, msh-6, memi-2, vps-54, zim-3, plk-3, cyld-1, wee-1.3, klc-1, cgh-1, vps-35, M04F3.5, parp-1, gln-5, nefr-1, wrn-1, mrp-7, bris-1, F44E7.4, zyg-9, cye-1, efr-3, acs-19, uba-1

Gene list: ribosome assembly (GO:0042255)
